Transcription factor: ZNF90 (zinc finger protein 90)
Species: Homo sapiens
Database: ChEA3 tissue library, circulatory
Content: genes co-expressed with the factor in samples of this tissue

Co-expressed genes (300):
MTRNR2L3, RP11-146N23.1, ANKRD19P, RPSAP29, RPL21P75, AC016708.2, RP11-439L8.2, RP4-706A16.3, DDTL, RP11-326E7.1, EEF1A1P29, RPL13AP6, RPL23AP37, RPL7P47, GRIK5, HNRNPA3P7, RPL29P12, RPL7P26, RPL10P1, EEF1A1P22, RPL17P26, RPL10AP6, AC000089.3, RPL12P15, EEF1A1P4,
DEGS2, RP11-306I1.1, RPL17P44, RPS4XP13, RPS4XP22, BANF1P3, RP11-104D3.2, HNRNPA1P35, RPS3AP9, EEF1A1P24, RP11-159H3.1, RPL23AP57, AC016894.1, GAPDHP69, RPSAP75, RP11-691N7.6, SLC5A2, FTH1P16, RPL36A-HNRNPH2, RPL7P36, RPS2P48, IPO8P1, RPL12P33, NACA2, RP5-988G15.1,
RPSAP45, CTC-260F20.3, RP11-435I10.4, MTCO1P2, RPL21P4, RPS3AP43, EEF1A1P12, SC22CB-1E7.1, CFL1P2, RP11-483K5.2, RPL9P7, RPL7P12, AC016739.2, RPL12P19, RPL17-C18orf32, RPL3P7, RP11-140L24.4, RP11-553P9.1, AP000281.1, RP11-475C16.1, ITGB4, RPL7AP34, BAIAP3, RP11-112J1.1, RPS15AP5,
RPL7P13, RP11-183G22.1, RPL13AP3, RP3-342P20.2, EIF4A1P10, RP11-100N21.1, RPS7P10, NKX6-2, RPS3AP44, EEF1A1P38, RP3-375P9.2, RP11-574K11.31, RPL7P59, RBBP4P4, RPL23AP63, EIF3CL, RP11-7D5.2, EEF1A1P33, EEF1A1P19, EEF1A1P9, RP11-10D7.5, RP11-169K16.8, EEF1A1P3, ATP5F1AP2, NACA4P,
RP11-296A18.5, EEF1A1P13, RPL7AP66, RPL21P9, RPL10P5, RPL21P5, GAPDHP67, PABPC3, RP11-322E11.1, P2RX5-TAX1BP3, RPS2P35, PPP1R14BP2, RPL5P18, RP4-738P11.3, RPL7P11, RP11-771F20.1, RP1-292B18.1, RPL19P21, RPS24P16, MTND6P4, RP11-1029M24.1, EMCN, CPLX1, RPL5P5, RPL13P2,
RP1-228H13.2, RPL4P2, RPL4P4, EEF1A1P28, RPL19P20, RAD9A, SLC5A10, EIF4BP2, BRD4, ACTN4P1, POTEF, RPL5P27, TMSB4XP4, RPL7AP33, RP11-342F17.1, RP11-603J24.7, RAC1P2, RP11-734J24.1, RPL7AP30, RPL13P12, PCDH17, FXYD6, CCDC74BP1, MIMS3P, GS1-184P14.2,
DLEC1, RPS3AP22, EEF1A1P25, ACTG1P15, RPL7AP58, AC009414.1, RPL23AP78, TPT1P11, RP5-1057J7.1, RPL31P49, RPS4XP8, CTB-47B11.1, HOXA10-HOXA9, RNASEK-C17orf49, RPS2P4, LDLRAD2, RPL12P12, FUNDC2P2, DDX3P3, EEF1A1P5, HNRNPA1P61, HS3ST1, ADA2, RP11-219G10.1, EEF1GP3,
SLC6A6, RPSAP2, RPL12P8, RPL4P3, ALDH3A1, RP11-345K20.2, CTC-281F24.2, FTH1P21, RPL7AP8, CTD-2287O16.1, FTH1P7, MMACHC, RPS2P2, CTD-2192J16.22, CTD-2013N17.1, HNRNPA1P63, RP11-624L12.1, RP11-302I18.1, UBXN11, AC009961.2, RP11-564A8.4, AC019181.3, RPLP0P6, PABPC1P10, BTF3P13,
RPL7P5, HNRNPA1P52, HNRNPA1P65, RPL35P1, RPL6P2, RP11-589F5.4, RP11-706O15.8, HNRNPA1P12, RP11-36C20.1, RP11-65N13.6, EEF1A1P7, MTND6P22, RPL5P9, CABP7, TPT1P12, RPS14P4, RPS11P7, HNRNPA1P21, WDR45BP1, RP3-445O10.1, RP11-9D8.1, RP11-568J23.1, RP11-956J14.2, BKGD, RP11-24H1.1,
MTMR10, AL135787.1, B3GNT4, RP11-277B15.1, RPL3P1, RP11-685B14.1, LAP3P2, RP11-133K1.1, RP11-757G14.3, ADAMTS18, RP11-58A17.2, KRT18P10, AC009120.8, CCT5P2, RP11-468E2.2, RP11-14C10.2, GS1-21A4.2, HNRNPA1P34, FTH1P1, RP11-9L18.2, GAPDHP46, RP11-305B6.1, RPL5P29, AC092155.1, WWTR1,
RP11-476B13.2, HNRNPA1P50, GAPDHP63, RPS26P56, MTATP6P2, NAP1L4P3, RPL5P1, RPL3P6, RPS7P14, BCAM, CAV2, EIF4BP7, COL8A2, PHKG1, RP11-745A24.2, GS1-257G1.1, CTD-2090I13.3, RPSAP55, RPL29P7, RPL5P22, PSMC1P10, RP11-352E6.2, SNX22, RP11-335F8.2, RP11-465N4.2,
RPL5P30, MTND2P29, CHRNE, BDH2P1, RPL12P13, GAPDHP72, UBXN4, HNRNPCP3, RPL7P10, MTCO1P22, EEF1A1P36, RPL15P20, TPT1P5, AC073900.4, SERBP1P3, RP11-402G3.4, NFIC, AQP5, RPL18P11, AIF1L, CTC-484M2.1, RFK, PKMP4, AC016712.2, LPAR4
